Antibiotic
Homo sapiens, Human Protein Atlas

Genes (91):
- H2BC4 (H2B clustered histone 4)
- DEFB129 (defensin beta 129)
- CXCL6 (C-X-C motif chemokine ligand 6)
- DEFB119 (defensin beta 119)
- CAMP (cathelicidin antimicrobial peptide)
- H2BC7 (H2B clustered histone 7)
- DEFA5 (defensin alpha 5)
- BPIFA2 (BPI fold containing family A member 2)
- WFDC12 (WAP four-disulfide core domain 12)
- SPRR2A (small proline rich protein 2A)
- DEFB128 (defensin beta 128)
- DCD (dermcidin)
- DEFB123 (defensin beta 123)
- H2BC8 (H2B clustered histone 8)
- DEFB106A (defensin beta 106A)
- DEFB103A (defensin beta 103A)
- BPI (bactericidal permeability increasing protein)
- CCL20 (C-C motif chemokine ligand 20)
- VGF (VGF nerve growth factor inducible)
- BPIFA1 (BPI fold containing family A member 1)
- DEFB134 (defensin beta 134)
- PPBP (pro-platelet basic protein)
- RNASE7 (ribonuclease A family member 7)
- DEFB130A (defensin beta 130A)
- DEFA4 (defensin alpha 4)
- DEFB132 (defensin beta 132)
- DEFB116 (defensin beta 116)
- PGLYRP3 (peptidoglycan recognition protein 3)
- DEFB4B (defensin beta 4B)
- HAMP (hepcidin antimicrobial peptide)
- DEFB103B (defensin beta 103B)
- DEFB104B (defensin beta 104B)
- LEAP2 (liver enriched antimicrobial peptide 2)
- DEFB118 (defensin beta 118)
- HTN1 (histatin 1)
- DEFA1 (defensin alpha 1)
- PGLYRP1 (peptidoglycan recognition protein 1)
- DEFB126 (defensin beta 126)
- SPAG11B (sperm associated antigen 11B)
- PGLYRP4 (peptidoglycan recognition protein 4)
- ROMO1 (reactive oxygen species modulator 1)
- DEFB110 (defensin beta 110)
- SLPI (secretory leukocyte peptidase inhibitor)
- DEFB130B (defensin beta 130B)
- DEFA6 (defensin alpha 6)
- CHGA (chromogranin A)
- H2BC6 (H2B clustered histone 6)
- GNLY (granulysin)
- DEFB104A (defensin beta 104A)
- DEFB108B (defensin beta 108B)
- H2BC10 (H2B clustered histone 10)
- CST11 (cystatin 11)
- DEFB1 (defensin beta 1)
- GPR15LG (G protein-coupled receptor 15 ligand)
- RNASE6 (ribonuclease A family member 6)
- DEFB113 (defensin beta 113)
- LTF (lactotransferrin)
- DEFB135 (defensin beta 135)
- DEFB107A (defensin beta 107A)
- DEFB125 (defensin beta 125)
- GALP (galanin like peptide)
- DEFB4A (defensin beta 4A)
- DEFB131A (defensin beta 131A)
- DEFB105A (defensin beta 105A)
- DEFB124 (defensin beta 124)
- LBP (lipopolysaccharide binding protein)
- DEFB127 (defensin beta 127)
- AZU1 (azurocidin 1)
- S100A12 (S100 calcium binding protein A12)
- DEFA3 (defensin alpha 3)
- SPAG11A (sperm associated antigen 11A)
- DEFB106B (defensin beta 106B)
- DEFA1B (defensin alpha 1B)
- HP (haptoglobin)
- PRG2 (proteoglycan 2, pro eosinophil major basic protein)
- H2BC11 (H2B clustered histone 11)
- H2BC21 (H2B clustered histone 21)
- DEFB136 (defensin beta 136)
- DEFB114 (defensin beta 114)
- H2BC12 (H2B clustered histone 12)
- DEFB107B (defensin beta 107B)
- CTSG (cathepsin G)
- RNASE3 (ribonuclease A family member 3)
- DEFB131B (defensin beta 131B)
- DEFB121 (defensin beta 121)
- DEFB115 (defensin beta 115)
- DEFB109B (defensin beta 109B)
- HTN3 (histatin 3)
- DEFB105B (defensin beta 105B)
- RNASE4 (ribonuclease A family member 4)
- H2BC12L (H2B clustered histone 12 like)
